# ZNF28 (zinc finger protein 28)

Organism: Homo sapiens
Source: ChEA3 tissue library, circulatory
Content: genes co-expressed with the factor in samples of this tissue

Co-expressed genes (300):
ZNF813, ZNF765, ZNF761, ZNF557, MGA, NAPG, ATP6V0A2, FOXN2, MTPAP, ZNF234, MEIOC, MIOS, GDAP2, TOR1AIP2, PALS2, RO60, NT5DC3, MCM9, LIN7C, CDKAL1, ZFX, KRR1, MORC3, RC3H1, PTCD3,
REST, ETNK1, STRN3, RUFY2, GPALPP1, ZNF252P, RBBP5, ZNF570, DCUN1D1, EXOSC6, ZNF566, TYW5, EIF4E, RPP14, GCFC2, ZNF611, PAPOLG, ZNF766, SLC30A7, STXBP4, ZNF382, BROX, DUSP19, CEP57L1, MRPL42,
NUDT6, THAP5, ZNF426, TRAPPC2, FNIP1, AFG2A, HSPA4L, SPICE1, C17orf75, PGBD4, SMYD4, ST7L, SBNO1, GTPBP10, SRFBP1, AC156455.2, CTD-2245F17.3, ZNF286A, ZNF451, ZNF665, ZNF850, ZNF674, ZNF101, LRRC57, ZNF568,
ZNF626, PEX13, METTL8, TMEM33, SUDS3, ZBP1, NUBPL, SIKE1, XPNPEP3, TRIM13, C12orf60, ZNF200, EML6, DNAL1, SEPTIN14, SEC14L6, FZD3, ARIH1, KCNA7, NUGGC, ZNF493, NUP42, PIAS2, SKIL, DR1,
AVL9, TAF8, CACUL1, SLC30A4, ZNF713, ATL3, CEP43, RNF2, TRAPPC13, SAR1B, TOGARAM2, ZNF969P, VMA21, PIK3C3, PDS5B, TMEM209, NPFFR1, MMS22L, ALG10B, MDM2, MCF2L2, ZNF563, SCIN, ZNF660, ABRAXAS1,
PGGT1B, ZNF826P, CNOT2, DCAF16, CA5A, RP11-307A17.2, SYNJ2BP, ZNF273, CEP76, SLC4A5, RP11-10O17.1, MTHFD2L, ZNF573, LRRC74B, BAG5, YOD1, ZNF7, TMPPE, MPHOSPH9, TRIM38, WDR43, ZNF320, CHD1, CUL5, MTMR9,
ZNF624, SNX27, ZKSCAN3, TLK1, ZNF468, CHDH, OTUD7B, ZNF268, TMEM184C, ZNF639, MYNN, FMR1, LIN54, PTGR3, MATR3, ZNF385C, CTDSPL2, TNRC6B, CYP4F8, CIPC, ATF2, C2orf69, TMTC3, MDM4, ZFAND4,
MED17, METTL15, ZMYM1, ZNF121, ANKS4B, ZNF891, CYP3A5, ZNF780A, ZNF527, ESR2, CEP97, CTCFL, GPLD1, TFAP4, ETFBKMT, SUZ12P1, ALG11, ZNF835, TTC33, PLA2G4D, PELI2, ZNF714, HACE1, RFTN2, NANOG,
KLHL33, INTS2, ORC2, CHRNA7, UQCRHL, TMEM168, RBM27, RSKR, RP11-111M22.2, TMEM41B, ERCC4, ZNF286B, TMEM68, PTBP2, ADGRF1, AC000367.1, TMEM67, XRRA1, KRABD5, NANP, MAPKAPK5, PTCHD1, N4BP2, PTPN4, ITPRIPL2,
EXOC8, ZNG1A, ZNF555, ARL6, POLK, DPY19L1P1, ASB3, ACVR2B, ZYG11B, LYRM7, ZNF490, BSND, ARK2N, FRRS1L, IRGQ, TMEM260, RPE, FAM227A, MAK16, ZNF644, MOBP, SLX4IP, FUT9, CROCCP3, ZBTB8B,
SETD4, TULP4, KIR3DX1, ZNF93, ZNF525, CRPPA, C16orf54, HAPSTR1, ANGEL2, INPP5B, SDCCAG8, AC010287.1, HYKK, CCR4, PLA2G2D, SENP2, ZNF486, TTC17, HUS1, ZNF770, VENTX, SLC35A3, CDKL1, XPO4, GRPEL2,
CA5B, ZNF562, MIMS1, SAG, CDC20B, RGR, MCOLN3, FBXW7, ZNF440, RP11-113D6.10, ZNF347, PPAT, RLIM, ZNF8, ATAD5, CEP44, MED13, ZNF507, ZNF383, ALG14, KLHL42, CCNT1, ZBTB24, KIF6, GAN
